microRNA set: GO0071391 cellular response to estrogen stimulus
Species: Homo sapiens
Database: miEAA, miRWalk GO mature

microRNAs (9):
hsa-miR-16-5p, hsa-miR-155-5p, hsa-miR-335-5p, hsa-miR-615-3p, hsa-miR-125a-5p, hsa-let-7b-5p, hsa-miR-1-3p, hsa-miR-138-5p, hsa-miR-218-5p
